csf3r
Homo sapiens, Harmonizome dataset GeneRIF Biological Term Annotations

colony stimulating factor 3 receptor (granulocyte). The protein encoded by this gene is the receptor for colony stimulating factor 3, a cytokine that controls the production, differentiation, and function of granulocytes. The encoded protein, which is a member of the family of cytokine receptors, may also function in some cell surface adhesion or recognition processes. Alternatively spliced transcript variants have been described. Mutations in this gene are a cause of Kostmann syndrome, also known as severe congenital neutropenia. [provided by RefSeq, Aug 2010] (NCBI Entrez Gene Database, 1441)

Set type: biological term
Association: gene-biological term associations from literature-supported statements describing functions of genes
Measurement: association by literature curation

Genes (5):
- CSF3R (colony stimulating factor 3 receptor)
- KRAS (KRas proto-oncogene, GTPase)
- SETBP1 (SET binding protein 1)
- NRAS (NRAS proto-oncogene, GTPase)
- RUNX1 (RUNX family transcription factor 1)
